# TG(18:2(9Z,12Z)/18:2(9Z,12Z)/20:5(5Z,8Z,11Z,14Z,17Z))[iso3]

Organism: Homo sapiens
Source: Harmonizome dataset HMDB Metabolites of Enzymes
Set type: metabolite
Association: protein-metabolite associations by manual literature curation
Measurement: association by literature curation

Genes (26):
PNLIPRP3 LIPE LIPF MOGAT1 PNPLA4 P4HB CES1 PNLIPRP1 PLB1 CEL DGAT2 MOGAT2 PNPLA2 MOGAT3 LIPC PNLIP MGLL DGAT1 PNPLA3 LIPG PNLIPRP2 PLIN4 LPL APOC2 GPAT3
MTTP

Link: http://www.hmdb.ca/metabolites/HMDB10493
